Disease: Microphthalmia/Coloboma 11
Species: Rattus norvegicus
Database: Rat Genome Database disease ontology annotations
Description: A disease characterized by ocular coloboma and related phenotypes such as inferior chorioretinal hypoplasia and/or optic disc hypoplasia, with occasional microphthalmia or high myopia. Caused by heterozygous mutation in the FZD5 gene on chromosome 2q33.
Identifier: DOID:9008792
Synonyms: FZD5-RELATED CONDITION; MCOPCB11
Parent terms: is a Isolated Microphthalmia with Coloboma
Evidence codes: ISO sequence orthology

Genes annotated directly (1):
- Fzd5 (frizzled class receptor 5): ISO from OMIM; ISO from ClinVar PMID:25741868
